microRNA set: Adpgk
Species: Mus musculus
Database: miEAA, miRTarBase mature

microRNAs (8):
mmu-miR-1970, mmu-miR-24-3p, mmu-miR-301b-3p, mmu-miR-466b-5p, mmu-miR-466c-5p, mmu-miR-466n-3p, mmu-miR-466o-5p, mmu-miR-599
